Organism: Homo sapiens
Source: Harmonizome dataset GO Cellular Component Annotations 2023 (part 2 of 2)
Set type: cellular component
Association: gene-cellular component associations from curated gene annotations
Measurement: association by literature curation

Genes, continued:
NANOG, NANOGP8, NANOS2, NANOS3, NAP1L1, NAP1L2, NAP1L3, NAP1L4, NARF, NASP, NAT10, NAT14, NBN, NCAPD2, NCAPG, NCAPG2, NCAPH2, NCBP1, NCBP2, NCBP3, NCDN, NCOA1, NCOA2, NCOA3, NCOA4,
NCOA6, NCOA7, NCOR1, NCOR2, NDC80, NDN, NDRG1, NDUFA9, NDUFAF3, NECAB3, NEDD4, NEDD8, NEDD9, NEIL1, NEIL2, NEIL3, NEK1, NEK2, NEK3, NEK6, NEK7, NELFA, NELFB, NELFCD, NELFE,
NEUROD1, NEUROD2, NEUROD4, NEUROD6, NEUROG1, NEUROG2, NEUROG3, NEXMIF, NF1, NF2, NFAT5, NFATC1, NFATC2, NFATC3, NFATC4, NFE2, NFE2L1, NFE2L2, NFE2L3, NFE4, NFIA, NFIB, NFIC, NFIL3, NFIX,
NFKB1, NFKB2, NFKBIA, NFKBID, NFKBIL1, NFKBIZ, NFRKB, NFS1, NFU1, NFX1, NFXL1, NFYA, NFYB, NFYC, NGLY1, NGRN, NHEJ1, NHERF1, NHLRC1, NIBAN2, NIF3L1, NIPBL, NIPSNAP3A, NIT1, NKAP,
NKAPL, NKRF, NKTR, NKX1-1, NKX1-2, NKX2-1, NKX2-2, NKX2-3, NKX2-4, NKX2-5, NKX2-6, NKX2-8, NKX3-1, NKX3-2, NKX6-1, NKX6-2, NKX6-3, NLRC5, NLRP1, NLRP12, NLRP2B, NLRP3, NLRP5, NMD3, NME1,
NME2, NME2P1, NME8, NMNAT1, NMRAL1, NOAZFP, NOC2L, NOCT, NOL9, NONO, NOS1, NOS1AP, NOS2, NOS3, NOSIP, NOTCH1, NOTCH2, NOTCH4, NOVA1, NOVA2, NOX4, NPAS2, NPAT, NPC1, NPEPL1,
NPLOC4, NPM1, NPM2, NPPA, NPPB, NR0B1, NR0B2, NR1D1, NR1D2, NR1H2, NR1H3, NR1I3, NR2E3, NR2F1, NR2F2, NR2F6, NR3C1, NR3C2, NR4A1, NR4A2, NR4A3, NR5A1, NR5A2, NR6A1, NRDE2,
NREP, NRIP1, NRL, NSD1, NSD2, NSD3, NSFL1C, NSG1, NSMCE1, NSMCE2, NSMCE3, NSMCE4A, NSMF, NSRP1, NSUN2, NT5C, NT5C1B, NT5C3A, NTAN1, NTAQ1, NTHL1, NTMT1, NTMT2, NUAK1, NUCKS1,
NUCLEOLIN, NUDT1, NUDT11, NUDT12, NUDT16, NUDT16L1, NUDT21, NUDT3, NUDT4, NUDT5, NUDT9, NUFIP1, NUFIP2, NUMA1, NUP153, NUP37, NUP42, NUP98, NUPR1, NUPR2, NVL, NXF1, NXF2, NXF3, NXF5,
NXN, NXT1, NXT2, NYNRIN, OAS1, OAZ1, OAZ2, OAZ3, OCM2, OCRL, ODAM, ODF1, OGDH, OGG1, OGT, OIP5, OLFM2, OLIG1, OLIG2, OLIG3, OMP, ONECUT1, ONECUT2, ONECUT3, OOEP,
OPTN, ORC1, ORC2, ORC4, ORC5, OSGEP, OSR2, OTUB1, OTUB2, OTUD3, OTUD5, OTUD7A, OTUD7B, OTX1, OTX2, OVCA2, OVOL1, OVOL2, OVOL3, OXSR1, PA2G4, PABIR1, PABPC1, PABPC1L, PABPC1L2A,
PABPC3, PABPC4, PABPC4L, PABPC5, PABPN1, PABPN1L, PACRG, PADI4, PAGE4, PAGR1, PAK2, PALB2, PALLD, PANK1, PANK2, PANK3, PANK4, PAPOLA, PAPOLB, PAPOLG, PARD6A, PARD6B, PARD6G, PARG, PARK7,
PARN, PARP1, PARP10, PARP11, PARP12, PARP14, PARP15, PARP2, PARP4, PARP9, PASD1, PASK, PATL2, PATZ1, PAWR, PAX2, PAX6, PAX8, PAXBP1, PAXIP1, PAXX, PBK, PBRM1, PBX1, PBX2P1,
PBX4, PBXIP1, PCBP1, PCBP2, PCBP3, PCBP4, PCGF1, PCGF2, PCGF3, PCGF5, PCGF6, PCID2, PCIF1, PCLAF, PCNA, PCNP, PCP4, PCYT1A, PDCD11, PDCD2, PDCD4, PDCD5, PDCD6, PDE2A, PDE4A,
PDE4B, PDE4C, PDE4D, PDE4DIP, PDGFRA, PDGFRB, PDHA1, PDHA2, PDHB, PDIA3, PDLIM4, PDS5A, PDS5B, PDX1, PDXK, PDZD2, PDZD7, PEBP1, PEG3, PELP1, PER1, PER2, PER3, PERM1, PEX14,
PFDN2, PFDN4, PFKM, PFKP, PFN1, PGAM2, PGBD5, PGD, PGK2, PGR, PHACTR1, PHAX, PHB1, PHB2, PHC1, PHC2, PHC3, PHF1, PHF11, PHF12, PHF13, PHF19, PHF23, PHF24, PHF3,
PHF5A, PHF6, PHF7, PHF8, PHIP, PHLDA1, PIAS1, PIAS2, PIAS4, PIBF1, PICALM, PIDD1, PIERCE1, PIH1D1, PIK3CB, PIK3R1, PIK3R2, PIM1, PIN1, PIN4, PINK1, PIP, PIP4K2B, PIP5K1A, PIR,
PITHD1, PITPNA, PITX1, PITX2, PITX3, PIWIL2, PIWIL3, PIWIL4, PKD1, PKIA, PKIB, PKIG, PKM, PKN1, PKN2, PKP1, PKP2, PKP3, PKP4, PLA2G4A, PLAA, PLAAT1, PLAGL2, PLCB1, PLCZ1,
PLD4, PLK1, PLK2, PLK3, PLRG1, PLSCR1, PLSCR3, PLTP, PMAIP1, PML, PMP2, PMPCA, PMS1, PMS2, PNKP, PNRC1, PNRC2, POGK, POLA1, POLB, POLD1, POLD2, POLDIP2, POLDIP3, POLE,
POLE3, POLE4, POLH, POLL, POLM, POLN, POLR2A, POLR2B, POLR2C, POLR2D, POLR2E, POLR2F, POLR2G, POLR2H, POLR2I, POLR2J, POLR2K, POLR2L, POLR3A, POLR3G, POLR3GL, POP7, POU1F1, POU2AF2, POU2AF3,
POU2F1, POU2F2, POU2F3, POU3F1, POU3F3, POU4F1, POU4F2, POU4F3, POU5F1, PPAN, PPARA, PPARD, PPARG, PPARGC1A, PPARGC1B, PPCS, PPEF1, PPEF2, PPIA, PPIB, PPID, PPIE, PPIG, PPIL1, PPIL2,
PPIL4, PPM1A, PPM1B, PPM1D, PPM1G, PPM1H, PPM1M, PPM1N, PPP1CA, PPP1CB, PPP1CC, PPP1R10, PPP1R11, PPP1R13B, PPP1R13L, PPP1R16B, PPP1R7, PPP1R8, PPP2CA, PPP2R1A, PPP2R3B, PPP2R5A, PPP2R5B, PPP2R5C, PPP2R5D,
PPP2R5E, PPP4C, PPP4R2, PPP5C, PPP6R1, PPP6R2, PPP6R3, PPRC1, PPT1, PQBP1, PRAG1, PRAME, PRC1, PRCC, PRDM1, PRDM10, PRDM11, PRDM12, PRDM13, PRDM14, PRDM15, PRDM16, PRDM2, PRDM4, PRDM5,
PRDM6, PRDM7, PRDM8, PRDM9, PRDX1, PRDX4, PRDX5, PRDX6, PREB, PRICKLE1, PRICKLE4, PRIMPOL, PRKAA1, PRKAA2, PRKAB1, PRKAB2, PRKACA, PRKACB, PRKACG, PRKAG1, PRKCB, PRKCD, PRKCI, PRKD2, PRKDC,
PRKN, PRKRA, PRKX, PRM2, PRMT1, PRMT2, PRMT3, PRMT5, PRMT6, PRMT7, PRMT8, PROX1, PROX2, PRP4K, PRPF18, PRPF19, PRPF3, PRPF31, PRPF38A, PRPF4, PRPF6, PRPF8, PRR11, PRR19, PRSS23,
PRSS37, PSEN1, PSEN2, PSG1, PSIP1, PSMA1, PSMA2, PSMA3, PSMA4, PSMA5, PSMA6, PSMA7, PSMA8, PSMB1, PSMB10, PSMB11, PSMB2, PSMB3, PSMB4, PSMB5, PSMB6, PSMB7, PSMB8, PSMC1, PSMC2,
PSMC3, PSMC4, PSMC5, PSMC6, PSMD1, PSMD10, PSMD11, PSMD13, PSMD14, PSMD2, PSMD3, PSMD4, PSMD7, PSMD8, PSMD9, PSME3, PSME3IP1, PSME4, PSMG1, PSMG2, PSPC1, PTBP1, PTBP2, PTBP3, PTEN,
PTF1A, PTGES3, PTGES3L, PTGIS, PTH1R, PTK2, PTK2B, PTK6, PTMA, PTMS, PTP4A1, PTP4A2, PTP4A3, PTPA, PTPMT1, PTPN11, PTPN12, PTPN13, PTPN14, PTPN18, PTPN2, PTPN22, PTPN23, PTPN6, PTPRE,
PTPRN, PTTG1, PTTG1IP, PURA, PURB, PURG, PUS1, PUS10, PUS3, PUS7, PUS7L, PWP1, PWWP2A, PWWP2B, PWWP3A, PXT1, PYCARD, PYDC1, PYDC2, PYROXD1, QKI, QRICH1, RAB2A, RAB3IP, RABGAP1L,
RABL6, RAC1, RACGAP1, RACK1, RAD17, RAD18, RAD21, RAD21L1, RAD23A, RAD23B, RAD50, RAD51, RAD51AP1, RAD51B, RAD51C, RAD51D, RAD52, RAD54B, RAD54L2, RAD9A, RAD9B, RAE1, RAG1, RAI2, RALGAPA1,
RALGDS, RALY, RALYL, RAMAC, RAN, RANBP1, RANBP2, RANBP3, RANBP6, RANBP9, RANGAP1, RANGRF, RAP1GDS1, RAPGEF5, RARA, RARB, RARG, RARS1, RASSF1, RASSF2, RASSF5, RB1, RBAK, RBBP4, RBBP5,
RBBP6, RBBP7, RBBP8, RBFOX1, RBFOX2, RBFOX3, RBM10, RBM11, RBM14, RBM15, RBM15B, RBM20, RBM22, RBM26, RBM27, RBM3, RBM4, RBM42, RBM45, RBM46, RBM47, RBM5, RBM6, RBM7, RBM8A,
RBMS1, RBMS2, RBMS3, RBMX, RBMX2, RBMY1A1, RBMY1B, RBP7, RBPJ, RBX1, RCAN1, RCAN2, RCAN3, RCC1, RCHY1, RCOR1, RD3, RDH10, RDH14, REC8, RECQL, RECQL4, RECQL5, REEP6, REL,
RELA, RELB, RERE, RERG, RESF1, REST, REV3L, REXO1, REXO1L1P, REXO2, REXO4, REXO5, RFC1, RFC2, RFC3, RFC4, RFC5, RFWD3, RFX2, RFX3, RFX5, RFX6, RFXANK, RFXAP, RGCC,
RGN, RGS10, RGS12, RGS14, RGS2, RGS22, RGS3, RGS4, RGS7BP, RGS8, RHNO1, RHOB, RHOXF1, RIBC2, RIDA, RIMBP3, RIMBP3B, RIMBP3C, RING1, RIOK2, RIOX1, RIPK3, RIPPLY1, RIPPLY2, RIPPLY3,
RIT2, RITA1, RLIM, RMI1, RMI2, RMND5A, RMND5B, RMP64, RNF10, RNF111, RNF112, RNF113A, RNF126, RNF138, RNF14, RNF146, RNF168, RNF169, RNF187, RNF2, RNF20, RNF216, RNF220, RNF25, RNF34,
RNF38, RNF4, RNF40, RNF6, RNF7, RNF8, RNGTT, RNMT, RNPC3, RNPS1, ROPN1, RORA, RORB, RORC, RPA1, RPA2, RPA4, RPAIN, RPAP2, RPL10, RPL10A, RPL10L, RPL13, RPL13A, RPL13AP3,
RPL15, RPL17, RPL18, RPL22, RPL23A, RPL27, RPL3, RPL30, RPL36AL, RPL37A, RPL4, RPL5, RPL6, RPL7, RPL7A, RPL9, RPLP0, RPP30, RPP40, RPRD1A, RPRD1B, RPS13, RPS15, RPS18, RPS2,
RPS24, RPS25, RPS27, RPS27A, RPS27AP5, RPS27L, RPS3, RPS3A, RPS4Y1, RPS6, RPS6KA2, RPS6KA4, RPS6KA5, RPS7, RPS8, RPS9, RPSA, RRAGA, RRAGB, RRAGC, RRAGD, RREB1, RRN3, RRN3P2, RRP1,
RRP1B, RSBN1, RSBN1L, RSF1, RSPH1, RSRC1, RSRP1, RTCA, RTCB, RTEL1, RTF2, RTKN2, RTRAF, RUNX1, RUNX1T1, RUNX2, RUNX3, RUVBL1, RUVBL2, RXRA, RXRB, RYBP, RYK, S100A1, S100A11,
S100A12, S100A13, S100A16, S100A4, S100A5, S100A6, S100A7, S100A8, S100A9, S100B, S100P, S100PBP, SAAL1, SAC3D1, SACK1G, SACS, SAE1, SAFB, SAFB2, SALL1, SALL2, SALL3, SALL4, SAMD1, SAMHD1,
SAMSN1, SAP18, SAP30, SAP30BP, SAP30L, SARNP, SARS1, SART1, SART3, SASH3, SATB1, SAV1, SAXO6, SBDS, SBNO1, SBNO2, SCAF4, SCAF8, SCAI, SCAND1, SCCPDH, SCGN, SCML2, SCNM1, SCRN1,
SCX, SDCBP, SDE2, SDR16C5, SDR39U1, SEC14L2, SEM1, SEMG1, SEMG2, SENP1, SENP3, SENP5, SENP6, SENP7, SEPSECS, SEPTIN2, SEPTIN4, SEPTIN7, SERBP1, SERF1A, SERF2, SERGEF, SERPINA3, SERPINB3, SERPINB6,
SERPINB9, SERTAD1, SERTAD2, SERTAD3, SESN1, SET, SETD1A, SETD2, SETD4, SETD5, SETD6, SETD7, SETDB1, SETDB2, SETMAR, SETSIP, SETX, SF3A1, SF3A2, SF3A3, SF3B1, SF3B2, SF3B3, SF3B4, SF3B5,
SF3B6, SFI1, SFMBT1, SFMBT2, SFPQ, SFR1, SFRP4, SGK1, SGMS1, SGTA, SH3BGRL, SH3BP1, SH3RF2, SHFL, SHLD2, SHMT1, SHMT2, SHOC2, SHOX, SHOX2, SIAH1, SIK1, SIK2, SIN3A, SIN3B,
SINHCAF, SIRT1, SIRT2, SIRT3, SIRT5, SIRT6, SIRT7, SIX1, SIX2, SIX3, SIX4, SIX5, SIX6, SKI, SKIC3, SKIC8, SKIL, SKOR1, SKOR2, SKP1, SLBP, SLC11A2, SLC25A1, SLC25A10, SLC25A11,
SLC25A19, SLC25A31, SLC25A42, SLC25A5, SLC25A6, SLC2A14, SLC2A4RG, SLC30A9, SLC39A11, SLC39A9, SLC5A5, SLF1, SLF2, SLFN11, SLFN12, SLFN14, SLTM, SLU7, SMAD2, SMAD3, SMAD4, SMAD5, SMAD6, SMAD7, SMAD9,
SMARCA1, SMARCA2, SMARCA4, SMARCA5, SMARCAD1, SMARCAL1, SMARCB1, SMARCC1, SMARCD1, SMARCD2, SMARCD3, SMARCE1, SMC1A, SMC1B, SMC2, SMC3, SMC4, SMC5, SMC6, SMG1, SMG5, SMG6, SMG7, SMN1, SMNDC1,
SMTNL1, SMU1, SMURF2, SMYD1, SMYD2, SMYD3, SMYD4, SNAI1, SNAI2, SNAPC2, SNAPC3, SNAPC4, SNAPC5, SNCA, SND1, SNF8, SNIP1, SNRK, SNRNP200, SNRNP25, SNRNP27, SNRNP35, SNRNP40, SNRNP70, SNRPA,
SNRPA1, SNRPB, SNRPB2, SNRPD1, SNRPD2, SNRPD3, SNRPE, SNRPF, SNRPG, SNU13, SNW1, SNX10, SOBP, SOD1, SOHLH2, SORBS1, SORBS2, SOX1, SOX10, SOX11, SOX13, SOX15, SOX17, SOX18, SOX2,
SOX30, SOX4, SOX5, SOX6, SOX7, SOX8, SOX9, SP100, SP110, SP140, SP140L, SP7, SPACA9, SPACDR, SPAG6, SPAG8, SPANXA1, SPANXB1, SPANXD, SPAST, SPATA24, SPATA31H1, SPATA33, SPDEF, SPDL1,
SPDYA, SPDYC, SPEN, SPHK1, SPHK2, SPI1, SPIB, SPIC, SPIN1, SPINDOC, SPMIP6, SPOCD1, SPOP, SPOPL, SPRN, SPRTN, SPRY2, SPRYD4, SPZ1, SRARP, SRCAP, SREBF1, SREBF2, SRF, SRFBP1,
SRP14, SRP54, SRPK1, SRPK2, SRPK3, SRRD, SRRM1, SRRM2, SRRM4, SRSF1, SRSF10, SRSF11, SRSF2, SRSF4, SRSF7, SRY, SS18, SS18L1, SSB, SSBP1, SSBP2, SSBP3, SSBP4, SSRP1, SSUH2,
SSX1, SSX2, SSX3, SSX4, SSX5, SSX6P, SSX7, SSX8P, SSX9P, ST18, STAG1, STAG2, STAG3, STAMBP, STARD9, STAT1, STAT2, STAT3, STAT4, STAT5A, STAT5B, STAT6, STC1, STEEP1, STH,
STIP1, STK11, STK17A, STK17B, STK24, STK3, STK33, STK36, STK38, STK4, STON1, STOX1, STOX2, STPG4, STRA8, STRADA, STRADB, STRBP, STRIP1, STUB1, STXBP2, STYX, SUB1, SUDS3, SUFU,
SUMO1, SUMO1P1, SUMO2, SUMO3, SUMO4, SUPT16H, SUPT3H, SUPT4H1, SUPT5H, SUPT7L, SUPV3L1, SUV39H1, SUV39H2, SUZ12, SVEP1, SVIL, SWAP70, SWI5, SWT1, SYCE3, SYCP2, SYCP3, SYF2, SYK, SYMPK,
SYNCRIP, SYNE1, SYNE2, SYNPO, SYNPO2, SYNPO2L, TACSTD2, TADA2A, TADA2B, TADA3, TAF1, TAF10, TAF11, TAF12, TAF13, TAF15, TAF1B, TAF2, TAF3, TAF4, TAF4B, TAF5, TAF5L, TAF6, TAF6L,
TAF7, TAF8, TAF9, TAFA2, TAL1, TALDO1, TARBP1, TARBP2, TARDBP, TARS3, TBCB, TBL1X, TBL1XR1, TBL1Y, TBP, TBPL2, TBR1, TBX1, TBX18, TBX2, TBX20, TBX21, TBX22, TBX3, TBX5,
TBXT, TC2N, TCEA1, TCEA2, TCEA3, TCEAL1, TCEAL7, TCEANC, TCEANC2, TCERG1, TCERG1L, TCF12, TCF15, TCF19, TCF20, TCF21, TCF25, TCF3, TCF4, TCF7, TCF7L1, TCF7L2, TCFL5, TCIM, TCP10L,
TCTN3, TDG, TDP1, TDP2, TDRD3, TDRD9, TDRP, TEAD1, TEAD2, TEAD4, TECR, TEF, TEKT1, TEKT2, TEKT3, TEKT4, TEKT5, TELO2, TENM1, TENM2, TENM4, TENT4A, TENT5B, TENT5C, TERF1,
TERF2, TERF2IP, TERT, TES, TESC, TESK1, TESK2, TESMIN, TET1, TET2, TET3, TEX10, TEX15, TEX19, TEX264, TEX35, TEX55, TFAM, TFAP2A, TFAP2B, TFAP2C, TFAP2D, TFAP2E, TFAP4, TFCP2,
TFCP2L1, TFDP1, TFDP2, TFDP3, TFE3, TFEB, TFEC, TFPT, TGFB1, TGFBR1, TGIF2, TGM2, TGS1, TH, THAP1, THAP10, THAP2, THAP5, THAP7, THEMIS, THOC1, THOC5, THOC6, THOC7, THRA,
THRAP3, THRB, THYN1, TIA1, TIAL1, TICRR, TIGAR, TIGD1, TIGD2, TIGD3, TIGD4, TIGD5, TIGD6, TIGD7, TIMELESS, TIMP3, TIPARP, TIPIN, TJP2, TJP3, TKFC, TLDC2, TLE1, TLE2, TLE3,
TLE4, TLE5, TLE6, TLE7, TLK1, TLK2, TLX1, TLX2, TLX3, TMA16, TMBIM6, TMCO2, TMEM115, TMEM190, TMEM192, TMEM250, TMEM38B, TMEM53, TMEM89, TMEM98, TMPO, TMSB4X, TNFAIP3, TNFSF13B, TNIK,
TNK2, TNKS, TNKS2, TNNI2, TNNI3K, TNP1, TNPO1, TNPO2, TOB1, TOB2, TOMM34, TOP1, TOP2A, TOP2B, TOP3A, TOP3B, TOPBP1, TOPORS, TOR1AIP1, TOX, TOX2, TOX3, TOX4, TP53, TP53BP1,
TP53BP2, TP53INP1, TP53INP2, TP53RK, TP53TG3, TP53TG5, TP63, TP73, TPI1, TPPP, TPR, TPRKB, TPRX1, TPRXL, TPT1, TPX2, TRA2A, TRA2B, TRAF4, TRAF6, TRAIP, TRAK1, TRAPPC12, TRAPPC2, TRAPPC2B,
TRAPPC2L, TRDMT1, TRERF1, TRH, TRIAP1, TRIB1, TRIB2, TRIB3, TRIM15, TRIM21, TRIM22, TRIM24, TRIM27, TRIM28, TRIM32, TRIM33, TRIM35, TRIM39, TRIM52, TRIM66, TRIM68, TRIM69, TRIM7, TRIM8, TRIP12,
TRIP13, TRIP4, TRIP6, TRL-AAG2-1, TRMT1, TRMT10A, TRMT10B, TRMT10C, TRMT1L, TRMT6, TRMT61A, TRMT9B, TRNAU1AP, TRNT1, TRO, TRPS1, TRRAP, TRUB1, TSBP1, TSC1, TSC2, TSC22D1, TSHZ1, TSHZ2, TSHZ3,
TSLIG1, TSLIG2, TSLIG3A, TSLIG3B, TSN, TSNAX, TSPY1, TSPY2, TSPY3, TSPY4, TSPY9, TSPYL1, TSPYL2, TSPYL3, TSPYL4, TSPYL5, TSPYL6, TSR2, TSSC4, TSSK2, TSSK6, TTBK1, TTBK2, TTC3, TTC4,
TTI1, TTI2, TTK, TUB, TUBA1A, TUBA1C, TUBA3C, TUBA3E, TUBB2A, TUBB2B, TUBB3, TUBB4A, TUBB4B, TUBB6, TUBG1, TUBG2, TULP3, TWIST1, TWIST2, TXK, TXN, TXNL4A, TYK2, TYMS, TYRO3,
U2AF2, U2SURP, UACA, UBA1, UBA2, UBA3, UBA52, UBA7, UBAP2, UBAP2L, UBASH3A, UBB, UBD, UBE2B, UBE2C, UBE2D1, UBE2D2, UBE2D3, UBE2D4, UBE2E1, UBE2E2, UBE2E3, UBE2F, UBE2H, UBE2I,
UBE2J1, UBE2J2, UBE2K, UBE2L3, UBE2L5, UBE2L6, UBE2M, UBE2N, UBE2NL, UBE2O, UBE2Q1, UBE2Q2, UBE2QL1, UBE2S, UBE2T, UBE2V1, UBE2V2, UBE2W, UBE2Z, UBE3D, UBE4A, UBE4B, UBIAD1, UBL4A, UBLCP1,
UBN1, UBN2, UBOX5, UBP1, UBQLN4, UBR5, UBTF, UBTFL1, UBTFL6, UBXN1, UBXN2A, UBXN2B, UBXN7, UBXN8, UCHL5, UFD1, UFL1, UFM1, UFSP2, UGDH, UGP2, UHMK1, UHRF1, UHRF2, UIMC1,
UMPS, UNG, UPF1, UPF2, UPF3A, UPF3B, URI1, URM1, USB1, USF1, USF2, USP1, USP10, USP11, USP12P1, USP13, USP15, USP16, USP17L1, USP17L11, USP17L12, USP17L13, USP17L15, USP17L17, USP17L18,
USP17L19, USP17L2, USP17L20, USP17L21, USP17L22, USP17L24, USP17L3, USP17L4, USP17L5, USP17L6P, USP17L7, USP17L8, USP18, USP24, USP25, USP26, USP28, USP29, USP3, USP30, USP31, USP34, USP35, USP36, USP37,
USP38, USP39, USP4, USP40, USP41P, USP42, USP44, USP45, USP46, USP47, USP48, USP5, USP7, USP9X, USP9Y, UTF1, UTP18, UTP3, UXT, VCP, VCPIP1, VCX, VCX3A, VCX3B, VDAC1,
VDAC2, VDAC3, VEZF1, VGLL1, VGLL2, VGLL3, VGLL4, VHL, VIRMA, VPS25, VPS26C, VPS4A, VPS4B, VPS72, VRK1, VRK2, VRK3, VSTM2A, VSX1, VSX2, VXN, WAC, WAPL, WARS1, WAS,
WASL, WBP11, WBP2, WBP2NL, WBP4, WDFY1, WDR13, WDR26, WDR33, WDR37, WDR4, WDR48, WDR5, WDR62, WDR70, WDR74, WDR76, WDR77, WEE1, WEE2, WHR1, WIZ, WRN, WRNIP1, WT1,
WTAP, WTIP, WWC1, WWOX, WWP2, WWTR1, XAB2, XBP1, XIAP, XPA, XPC, XPO1, XPO4, XPO5, XPO6, XPO7, XRCC1, XRCC3, XRCC4, XRCC5, XRCC6, XRN1, XRN2, XRRA1, YAF2,
YAP1, YARS1, YBEY, YBX1, YBX2, YBX3, YEATS4, YLPM1, YPEL5, YTHDC1, YTHDF2, YWHAE, YWHAZ, YY1, YY1AP1, YY2, ZBED1, ZBED2, ZBED4, ZBED6, ZBTB1, ZBTB10, ZBTB14, ZBTB16, ZBTB18,
ZBTB20, ZBTB21, ZBTB3, ZBTB32, ZBTB33, ZBTB38, ZBTB4, ZBTB40, ZBTB42, ZBTB47, ZBTB49, ZBTB5, ZBTB6, ZBTB7A, ZBTB8B, ZC3H12A, ZC3H12B, ZC3H12C, ZC3H12D, ZC3H13, ZC3H14, ZC3H3, ZC3H4, ZC3H6, ZC3H8,
ZC3HAV1, ZC3HC1, ZC4H2, ZCCHC12, ZCCHC18, ZCCHC8, ZCWPW1, ZCWPW2, ZEB1, ZEB2, ZFC3H1, ZFHX2, ZFHX3, ZFHX4, ZFP36, ZFP36L1, ZFP36L2, ZFP64, ZFP69, ZFP69B, ZFP91, ZFPL1, ZFPM1, ZFPM2, ZFTRAF1,
ZFY, ZGLP1, ZGPAT, ZHX1, ZHX2, ZHX3, ZIC1, ZIC2, ZIC3, ZIC4, ZIC5, ZKSCAN3, ZKSCAN5, ZMAT2, ZMIZ1, ZMIZ2, ZMYM2, ZMYND11, ZMYND8, ZNF10, ZNF101, ZNF12, ZNF14, ZNF142, ZNF146,
ZNF16, ZNF174, ZNF207, ZNF217, ZNF219, ZNF22, ZNF224, ZNF236, ZNF24, ZNF256, ZNF263, ZNF268, ZNF281, ZNF292, ZNF296, ZNF300, ZNF316, ZNF317, ZNF326, ZNF335, ZNF33A, ZNF341, ZNF345, ZNF346, ZNF35,
ZNF350, ZNF354A, ZNF366, ZNF367, ZNF37A, ZNF385A, ZNF385B, ZNF385C, ZNF385D, ZNF395, ZNF398, ZNF407, ZNF408, ZNF410, ZNF423, ZNF425, ZNF431, ZNF433, ZNF438, ZNF44, ZNF441, ZNF442, ZNF443, ZNF445, ZNF451,
ZNF462, ZNF471, ZNF485, ZNF488, ZNF496, ZNF501, ZNF502, ZNF503, ZNF507, ZNF513, ZNF516, ZNF517, ZNF521, ZNF536, ZNF540, ZNF541, ZNF563, ZNF57, ZNF571, ZNF572, ZNF580, ZNF589, ZNF597, ZNF608, ZNF609,
ZNF625, ZNF627, ZNF638, ZNF639, ZNF644, ZNF649, ZNF652, ZNF653, ZNF655, ZNF664, ZNF672, ZNF675, ZNF696, ZNF70, ZNF700, ZNF703, ZNF704, ZNF706, ZNF709, ZNF71, ZNF711, ZNF746, ZNF750, ZNF76, ZNF766,
ZNF771, ZNF777, ZNF780B, ZNF784, ZNF786, ZNF787, ZNF788P, ZNF791, ZNF799, ZNF804A, ZNF804B, ZNF823, ZNF827, ZNF830, ZNF833P, ZNF844, ZNF85, ZNF878, ZNF91, ZNG1A, ZNG1B, ZNG1C, ZNG1E, ZNG1F, ZNHIT1,
ZNHIT3, ZNHIT6, ZPBP, ZPBP2, ZPR1, ZRANB1, ZSCAN10, ZSCAN26, ZW10, ZXDA, ZXDB, ZXDC, ZYX

Gene list: nucleus
A membrane-bounded organelle of eukaryotic cells in which chromosomes are housed and replicated. In most cells, the nucleus contains all of the cell's chromosomes except the organellar chromosomes, and is the site of RNA synthesis and processing. In some species, or in specialized cell types, RNA metabolism or DNA replication may be absent. (Gene Ontology, GO_0005634)
Link: http://amigo.geneontology.org/amigo/term/GO:0005634
